Organism: Homo sapiens
Source: Harmonizome dataset GeneRIF Biological Term Annotations
Set type: biological term
Association: gene-biological term associations from literature-supported statements describing functions of genes
Measurement: association by literature curation

Genes (19):
- NEIL1 (nei like DNA glycosylase 1)
- RPA1 (replication protein A1)
- INS (insulin)
- POLQ (DNA polymerase theta)
- PCNA (proliferating cell nuclear antigen)
- POLH (DNA polymerase eta)
- CSF2RA (colony stimulating factor 2 receptor subunit alpha)
- NTHL1 (nth like DNA glycosylase 1)
- XPC (XPC complex subunit, DNA damage recognition and repair factor)
- POLB (DNA polymerase beta)
- PRG4 (proteoglycan 4)
- XPA (XPA, DNA damage recognition and repair factor)
- RECQL4 (RecQ like helicase 4)
- HBA1 (hemoglobin subunit alpha 1)
- ANPEP (alanyl aminopeptidase, membrane)
- UGCG (UDP-glucose ceramide glucosyltransferase)
- PADI3 (peptidyl arginine deiminase 3)
- POLL (DNA polymerase lambda)
- BRIP1 (BRCA1 interacting DNA helicase 1)

Set: glycol
